GO term: antigen processing and presentation of endogenous peptide antigen via MHC class Ib via ER pathway, TAP-dependent
Species: Macaca mulatta
Database: Gene Ontology annotations
Description: The process in which an antigen-presenting cell expresses a peptide antigen of endogenous origin on its cell surface in association with an MHC class Ib protein complex following intracellular transport via a TAP (transporter associated with antigen processing) pathway. The peptide is typically a fragment of a larger endogenous protein which has been degraded within the cell and is dependent on TAP transport from the cytosol to ER for association with the MHC class Ib molecule. Class Ib here refers to non-classical class I molecules, such as those of the HLA-E gene family.
Identifier: GO:0002489
Synonyms: endogenous peptide antigen processing and presentation via MHC class Ib via ER pathway, TAP-dependent; TAP-dependent antigen processing and presentation of endogenous peptide antigen via MHC class Ib via ER pathway; TAP-dependent endogenous peptide antigen processing and presentation via MHC class Ib via ER pathway
Parent terms: is a antigen processing and presentation of endogenous peptide antigen via MHC class Ib via ER pathway
Aspect: biological process
Evidence codes: IEA electronic annotation

Genes annotated directly (1):
- MAMU-DOB (major histocompatibility complex, class II, DO beta): involved in, IEA
